# X-linked Aarskog syndrome

Organism: Mus musculus
Source: Alliance of Genome Resources disease annotations
Evidence codes: IEA electronic annotation

A syndromic X-linked intellectual disability affects a person's height, muscles, skeleton, genitals, and appearance of the face.

Associated genes (5):
- Fgd6 (FYVE, RhoGEF and PH domain containing 6): implicated via orthology, IEA based on exc-5 (Cel)
- Fgd2 (FYVE, RhoGEF and PH domain containing 2): implicated via orthology, IEA based on exc-5 (Cel)
- Fgd3 (FYVE, RhoGEF and PH domain containing 3): implicated via orthology, IEA based on exc-5 (Cel)
- Fgd4 (FYVE, RhoGEF and PH domain containing 4): implicated via orthology, IEA based on exc-5 (Cel)
- Fgd1 (FYVE, RhoGEF and PH domain containing 1): implicated via orthology, IEA based on FGD1 (Hsa), exc-5 (Cel)

Identifier: DOID:6683
Synonyms: Greig's syndrome
Parent terms: is a syndromic X-linked intellectual disability; is a X-linked recessive disease; is a Aarskog syndrome
